# lilli (lilliputian)

Organism: Drosophila melanogaster
Source: TFLink, small- and large-scale evidence

Targets (304):
CG32813, zfh1, CG11049-RE, retn, mys, CG32813-RC, ey, nero, Klp64D, Cdk4, CG33256-RA, Akt, pnt, Lmpt, exex, CG33298, rut, Gdh, Tgi, CG46311, CG32521-RA, Paf-AHalpha, CG32767, Pfrx-RA, CG45089,
Kank, ctp, mthl14, RpS28b, Zip71B, conv, CG15771, Lim1, px-RC, E5, mRpS16, blow-RB, px, ClpX, Fkbp14, KP78a, Mekk1, nej, fsd, imd, Eno, eIF2Bbeta, myo, Tollo, CG7530,
mib1, en, cnn, CG4598, robo2, pod1, Rubicon, Mvl, bin, cv-2, CG6847, CG1965, Rtnl1-RD, CG13982, loaf, vg, ana, Sec61alpha, tral, Rrp40, CG32115, mRpS30, Sp1, disco-r, fok,
mRpS23, CG14755-RA, Bcat, Lipt1, tlk-RC, Rad51D, Sxl, Eip75B, Golgin97, Rtnl1, Ugalt, Exn, Nf-YA, otp, CHMP2B, Vsx2, Poxm, betaTub60D, Axs, CG31998, Cka, fd102C, PlexB, CG17778, CaMKII,
pum, Drgx, Srg3, CG33199, bnl, CG32813-RD, Rad23, tsh, Trp1, CG17292, Actbeta, Cyt-c1, bowl, btd, drm, inv, CG10727, CG9784, dve, LpR2, L, CG1105, SerRS, Col4a1, CG32812,
Hcf, CG11076, CG43293, PTPMT1, pds5, sog, sv, Kr-h1, pan, CG43078, skd, fru, Gapdh2, C3G, Fbw5, Dsp1, CG8046, BcDNA.GH05095, eIF1, Doc1, Tsp5D, lin-52, CG42388-RF, ATPsynbeta, CG12765-RA,
ci, wg, blow, pyr, Gmap, CG1910, Pur-alpha, E(bx), eya, Scr, crol, bi, CG6356, abd-A, p115, frj, CG31998-RA, Nup153, CG1628, pho, Sps1, CG17646, RpS3A, CG10249-RJ, l(1)G0320,
CanA-14F, mirr, CG17646-RA, blow-RA, prtp, Sox21b, mrt, Imp, NetA, Pex13, opa, CG9547, fs(1)h, CG6891, Su(z)2, larp, mRpS10, CG9147, H15, Axs-RB, ND-MNLL, cad, eyg-RA, CG2246, Debcl,
salr, orion, rdgA, daw, D19A, rdx, CenG1A, Tpst, Dp1, RpL28, Tcs5, Nadk1a, Tom7, Su(P), CG12935, Ip6k, bab2, CG17260, CG8547, Ptp99A, DIP-epsilon, CG13204, mid, Tektin-C, CG10914,
Der-1, lbe, Atxn7, CG15927, Tbh, CG7386, Tob, Naus, GCS2beta, CG8229, Pex11, D19B, Tlk, mlt, sff, caly, CG32782-RC, PMCA, Tina-1, Vha16-1, RapGAP1, Gdi, Ptx1, CG6424, eyg,
CG6106, CG5131, CG8446, CaMKI, oc, Ppa, pdm3, Hrd3, HGTX, mthl3, unc-4, CG12772-RA, grn, Rala, Pino, jagn, cpo, MED21, CG32767-RB, Hexo2, Bet3, sgg, Gsc, CG4101, Glyp,
Trp1-RB, sti, caps, Mnr, lolal, CkIIbeta, spri, LanA, CG5885, Brd7-9, Art3, Mppe, CG8320, KP78b, Asator, CG32813-RE, tin, zf30C, Vinc, CG6638, Nost, CG12214-RB, SoxN, nub, moody,
Crk, ss, Pfrx, gro
